ZNF491 (zinc finger protein 491)
Homo sapiens, ChEA3 tissue library, adipose

Content: genes co-expressed with the factor in samples of this tissue

Co-expressed genes (300):
RBM45 ZBED8 STEEP1 COX15 GNPAT TOMM70 FPGT RP11-155G14.5 ALG6 PCGF6 MTERF2 RNF170 TMT1A PDCD6IP CAAP1 CTD-2331H12.5 TSNAX ZNF671 ABHD10 MED7 NECAP1 SLC25A46 ARL6IP1 ZNF304 COIL
ELMOD2 CTC-559E9.6 FASTKD3 OSGEPL1 CCDC126 TIGD7 VPS45 HSDL1 KLHL20 AGK RAB33B RCBTB2 CMTR2 ACTR6 SPIN3 ANXA6 RNFT1 SEPSECS NUDT12 ABCD3 HARS2 FAM114A2 TTC33 FBXO28 HACL1
PLAAT5 LRRC39 MFSD8 TRAPPC13 SAXO6 IARS2 COX11 RANBP6 TRMT1L PDIK1L NUP54 SLC16A14 CEPT1 DORIP1 HSDL2 STX12 ABRAXAS2 COA5 GPRASP2 PEX19 LZIC SLC30A6 ATAD1 LYSMD1 FAM219B
SAR1A AASDH GPR180 TLCD4-RWDD3 RRN3 RPRD1A DCPH1 MRPS25 KLHL12 ABCB10 AIRIM PPP1R3D ISCA1 MIS12 VEZT QRSL1 ARB2A FASTKD2 ANKRA2 GSTA4 PDCD2 TSPAN3 SMU1 CASD1 UPRT
CPNE3 DUS4L ARMC1 ACAD11 COMMD3 PAFAH2 ZNF582 RNF14 ZNF781 METAP1D VAMP7 ATPSCKMT MTRF1 ORMDL1 MINDY3 ATMIN ZNF418 PRXL2A RBBP9 ZNF189 CHCHD7 CEP20 MICU2 ARL6 ALDH9A1
BPNT2 PRDX6 LMBRD2 ZNF501 EEF1AKMT2 TCAIM ARMCX5 SNRNP48 WDR5B POLR3F CGGBP1 ABHD3 SDHD LDAH CRCP FASTKD1 LIG4 GRPEL2 CIAO1 ABCA11P ZBTB6 IST1 SCP2 RP11-632K20.7 ZNF181
C19orf12 ARL6IP5 POT1 RHOT1 SCARB2 ZSCAN9 THAP1 TMEM135 SHLD2 HSF2 OMA1 TAF9B DNAJC25-GNG10 FBXO3 CGRRF1 MKRN2 TATDN3 C10orf88 VCPKMT MTFR1 NXT2 ZNF155 ZNF770 COG4 SNX16
LRRIQ3 UQCRC2 EXD2 OTUD6B LYPLAL1 PPP6C NCOA4 MRPL50 MRPS14 LBR TMEM167A NAA30 DCAF17 OSTM1 UFM1 ZNF540 SLC67A2 BMI1 LRRC40 GHITM AFG3L2 ZSCAN16 PGBD1 C8orf76 VDAC3
TMCO1 CMPK1 PSMC6 LANCL1 AKAP10 AK3 DCUN1D4 ERMARD BAG5 CEP44 ASB7 TRMT13 HSD17B4 PPP2R5A CBR4 ARFGAP2 SLC39A9 DNA2 OXSM RMND1 CAV2 GEMIN2 MTERF3 TFAM DTD2
LYPLA1 SCML1 ZNF879 ATF2 CATSPERE FAM8A1 NUP133 HELQ RP11-278C7.1 UHMK1 POLR2B UBE4A NDUFAF7 MMGT1 ZNF597 ZFP28 KPNA1 TMEM168 INTS2 DCTN4 ZNF443 ABHD6 ASF1A MDFIC FAM47E-STBD1
ANKRD46 ZNF433 ZNF138 PLEKHA8P1 MRPS27 CH17-258A22.4 MRPS35 ZNF436 BTBD1 ASB8 ECI2 SPATA9 PSMA1 SDAD1P1 SLC25A12 COMMD10 BORCS7 C2orf69 ZNF18 PLPBP NKIRAS1 MANEA TRMT10A PMS2 PRMT9
APPBP2 ZNF132 SLC25A17 RNF11 ETFRF1 KANSL2 ANAPC5 NNT RBM18 MAGT1 TTC32 DIXDC1 SMAP1 AP5M1 PPP2R3C NBN FERMT2 CHMP2B ZNF682 PSMD10 EIF2B5 ODR4 C1orf74 AZI2 ZNF45
